SUCLG2 (Homo sapiens): relations recorded in curated interaction databases

SUCLG2 interacts with AARS2 (BioGRID) [PMID 34079125]; ABCE1 (BioGRID) [PMID 25659154]; ABHD10 (BioGRID) [PMID 31536960]; ACADM (BioGRID) [PMID 26344197]; ACP6 (BioGRID) [PMID 31536960]; ACSF2 (BioGRID) [PMID 31536960]; AIFM1 (BioGRID) [PMID 31536960, 34079125]; AK1 (IntAct/BioGRID) [PMID 26496610]; ALDH7A1 (BioGRID) [PMID 31536960]; ANXA5 (BioGRID) [PMID 31536960]; APBB1 (IntAct) [PMID 24284412]; ATP6V1A (BioGRID) [PMID 26344197]; BCL2L14 (IntAct/BioGRID) [PMID 30833792]; CCS (BioGRID) [PMID 31536960]; CCT3 (BioGRID) [PMID 26344197]; CCT6A (BioGRID) [PMID 26344197]; CD247 (IntAct) [PMID 24502978]; CFL2 (BioGRID) [PMID 31536960]; CFTR (IntAct/BioGRID) [PMID 26618866, 36012204]; CLPP (BioGRID) [PMID 31056398, 32628020]; CMPK1 (BioGRID) [PMID 31536960]; COX4I1 (BioGRID) [PMID 34079125]; CS (BioGRID) [PMID 31536960, 34079125]; CTDP1 (IntAct/BioGRID) [PMID 31240132]; CTSD (BioGRID) [PMID 26344197].
SUCLG2 interacts with CTTN (BioGRID) [PMID 22939629]; CUL3 (IntAct/BioGRID) [PMID 21145461]; DLD (BioGRID) [PMID 26344197]; DMWD (IntAct/BioGRID) [PMID 19615732]; DNAJC12 (IntAct/BioGRID) [PMID 26186194, 28514442, 33961781]; DOCK10 (BioGRID) [PMID 31536960]; ECHS1 (BioGRID) [PMID 31536960]; ECT2 (BioGRID) [PMID 22990118]; EGLN3 (BioGRID) [PMID 26972000]; ETFA (BioGRID) [PMID 26344197]; ETHE1 (BioGRID) [PMID 31536960]; EZH2 (BioGRID) [PMID 36517590]; FAF2 (BioGRID) [PMID 26389662]; FASTKD3 (IntAct) [PMID 20869947]; FDX2 (BioGRID) [PMID 31536960]; FH (BioGRID) [PMID 31536960]; FNDC3A (BioGRID) [PMID 32963011]; GALNT11 (IntAct/BioGRID) [PMID 26186194, 28514442, 33961781]; GATD3 (BioGRID) [PMID 32877691]; GMPS (BioGRID) [PMID 31536960]; GPR143 (BioGRID/HPRD) [PMID 10471510]; GRPEL1 (BioGRID) [PMID 31536960]; GSTO1 (BioGRID) [PMID 31536960]; HSCB (IntAct/BioGRID) [PMID 24606901, 28380382]; HSP90B1 (BioGRID) [PMID 26344197].
SUCLG2 interacts with HSPA8 (BioGRID) [PMID 32687490]; HSPB1 (BioGRID) [PMID 30669930]; IDH3A (BioGRID) [PMID 26344197]; IMMP2L (IntAct/BioGRID) [PMID 31617661]; KIF14 (BioGRID) [PMID 31586073]; LDHA (BioGRID) [PMID 26344197]; LDHAL6A (BioGRID) [PMID 26344197]; LRRK2 (IntAct/BioGRID) [PMID 31046837]; MECOM (BioGRID) [PMID 30462309]; MGST3 (IntAct) [PMID 29568061]; MRM1 (BioGRID) [PMID 29568061]; MRPL12 (BioGRID) [PMID 22939629]; MRPL50 (BioGRID) [PMID 22939629]; MYC (IntAct/BioGRID) [PMID 21150319, 29467282]; NAXE (BioGRID) [PMID 31536960]; NDUFV2 (BioGRID) [PMID 22939629]; NIT2 (BioGRID) [PMID 31536960]; NR2C2 (BioGRID) [PMID 30463901]; OGDH (BioGRID) [PMID 26344197]; OXCT1 (BioGRID) [PMID 31536960]; PAFAH1B1 (BioGRID) [PMID 37689310]; PAMR1 (IntAct/BioGRID) [PMID 30021884]; PDHA1 (BioGRID) [PMID 34079125]; PDK1 (IntAct/BioGRID) [PMID 29568061]; PEF1 (BioGRID) [PMID 26344197].
SUCLG2 interacts with PITRM1 (BioGRID) [PMID 22939629]; PMPCA (BioGRID) [PMID 31536960]; PMPCB (BioGRID) [PMID 31536960]; POGLUT3 (BioGRID) [PMID 31536960]; PPA1 (BioGRID) [PMID 31536960]; PRDX6 (BioGRID) [PMID 22939629]; PRKN (BioGRID) [PMID 35509820]; RAB2A (BioGRID) [PMID 26344197]; RAF1 (BioGRID) [PMID 36244648]; RIOK1 (BioGRID) [PMID 21081503]; RNASET2 (BioGRID) [PMID 22939629]; RPN1 (BioGRID) [PMID 26344197]; S100A16 (BioGRID) [PMID 22939629]; SCAF4 (BioGRID) [PMID 22939629]; SDHA (BioGRID) [PMID 22939629, 26344197]; SDHAF2 (BioGRID) [PMID 22939629]; SEC22B (BioGRID) [PMID 22939629]; SEPTIN9 (BioGRID) [PMID 22939629]; SGCG (IntAct/BioGRID) [PMID 23414517]; SH3BGRL3 (BioGRID) [PMID 31536960]; SIRT4 (IntAct) [PMID 25525879]; SLC25A15 (IntAct/BioGRID) [PMID 28514442]; SMAD4 (BioGRID) [PMID 31932471]; SOD1 (BioGRID) [PMID 31536960]; SPRTN (BioGRID) [PMID 33567341].
SUCLG2 interacts with STXBP1 (BioGRID) [PMID 31536960]; SUCLA2 (BioGRID) [PMID 31536960]; SUCLG1 (IntAct/BioGRID/HPRD) [PMID 10873456, 22939629, 26344197, 28514442, 31536960, 32627745 and 2 more]; TENT5C (BioGRID) [PMID 32963011]; TPI1 (BioGRID) [PMID 31536960]; TRIM28 (BioGRID) [PMID 29955894]; TRIM67 (BioGRID) [PMID 36215168]; USP19 (IntAct/BioGRID) [PMID 19615732]; VCP (BioGRID) [PMID 35562734]; ZFYVE1 (BioGRID) [PMID 33499712]; ZNF146 (IntAct/BioGRID) [PMID 26186194, 28514442, 33961781]; ZRANB1 (BioGRID) [PMID 35944360].
SUCLG2 is affected by magnesium(2+) (IntAct) [PMID 14681455, 32627745].
SUCLG2 is in a complex with SUCLG1 (IntAct/CORUM) [PMID 14681455, 15234968, 32627745].